GO term: negative regulation of mRNA metabolic process
Species: Danio rerio
Database: Gene Ontology annotations
Description: Any process that stops, prevents or reduces the frequency, rate or extent of mRNA metabolic process.
Identifier: GO:1903312
Synonyms: down regulation of mRNA metabolic process; down regulation of mRNA metabolism; down-regulation of mRNA metabolic process; down-regulation of mRNA metabolism; downregulation of mRNA metabolic process; downregulation of mRNA metabolism
Parent terms: is a negative regulation of RNA metabolic process; is a regulation of mRNA metabolic process
Regulates: negatively regulates mRNA metabolic process
Child terms with annotated genes: negative regulation of mRNA processing (4); negative regulation of mRNA catabolic process (27)
Aspect: biological process
Evidence codes: IEA electronic annotation

Genes annotated directly (2):
- ptbp3 (polypyrimidine tract binding protein 3): involved in, IEA
- ptbp1b (polypyrimidine tract binding protein 1b): involved in, IEA

Further genes annotated to more specific terms (30):
- hnrnpa0a (heterogeneous nuclear ribonucleoprotein A0a)
- rbm24a (RNA binding motif protein 24a)
- tent4a (terminal nucleotidyltransferase 4A)
- qkia (QKI, KH domain containing, RNA binding a)
- tent5d (terminal nucleotidyltransferase 5D)
- rbm24b (RNA binding motif protein 24b)
- larp1 (La ribonucleoprotein 1, translational regulator)
- zc3h14 (zinc finger CCCH-type containing 14)
- elavl1a (ELAV like RNA binding protein 1a)
- dhx34 (DExH-box helicase 34)
- larp1b (La ribonucleoprotein 1B)
- dnd1 (DND microRNA-mediated repression inhibitor 1)
- igf2bp2a (insulin like growth factor 2 mRNA binding protein 2a)
- nbas (NBAS subunit of NRZ tethering complex)
- rbmx (RNA binding motif protein X-linked)
- vip (vasoactive intestinal peptide)
- igf2bp3 (insulin like growth factor 2 mRNA binding protein 3)
- tent5c (terminal nucleotidyltransferase 5C)
- zgc:110045 (zgc:110045)
- elavl1b (ELAV like RNA binding protein 1b)
- igf2bp1 (insulin like growth factor 2 mRNA binding protein 1)
- tent4b (terminal nucleotidyltransferase 4B)
- elavl4 (ELAV like RNA binding protein 4)
- dazl (deleted in azoospermia like)
- meioc (meiosis specific with coiled-coil domain)
- gdnfa (glial cell derived neurotrophic factor a)
- tent5aa (terminal nucleotidyltransferase 5Aa)
- ybx1 (Y box binding protein 1)
- srsf10a (serine and arginine rich splicing factor 10a)
- igf2bp2b (insulin like growth factor 2 mRNA binding protein 2b)
